Organism: Homo sapiens
Source: Enrichr library DisGeNET
Set type: genes associated with a disease
Resource: https://www.disgenet.org

Genes (112):
- ACHE (acetylcholinesterase (Yt blood group))
- ACTA1 (actin alpha 1, skeletal muscle)
- ALG2 (ALG2 alpha-1,3/1,6-mannosyltransferase)
- ALS2 (alsin Rho guanine nucleotide exchange factor ALS2)
- AMPD1 (adenosine monophosphate deaminase 1)
- ANO5 (anoctamin 5)
- AR (androgen receptor)
- ARSB (arylsulfatase B)
- BCHE (butyrylcholinesterase)
- BCL2 (BCL2 apoptosis regulator)
- BEST1 (bestrophin 1)
- BIN1 (bridging integrator 1)
- BMP4 (bone morphogenetic protein 4)
- CACNA1A (calcium voltage-gated channel subunit alpha1 A)
- CAV3 (caveolin 3)
- CCL2 (C-C motif chemokine ligand 2)
- CCND3 (cyclin D3)
- CHRNA4 (cholinergic receptor nicotinic alpha 4 subunit)
- COL6A2 (collagen type VI alpha 2 chain)
- COL6A3 (collagen type VI alpha 3 chain)
- CYP7B1 (cytochrome P450 family 7 subfamily B member 1)
- DES (desmin)
- DMD (dystrophin)
- DMPK (DM1 protein kinase)
- DNM2 (dynamin 2)
- DOK7 (docking protein 7)
- DYSF (dysferlin)
- ETFDH (electron transfer flavoprotein dehydrogenase)
- FBN1 (fibrillin 1)
- FBN2 (fibrillin 2)
- FHL1 (four and a half LIM domains 1)
- FKTN (fukutin)
- FLNC (filamin C)
- FSD1 (fibronectin type III and SPRY domain containing 1)
- FSD1L (fibronectin type III and SPRY domain containing 1 like)
- GAA (alpha glucosidase)
- GFPT1 (glutamine--fructose-6-phosphate transaminase 1)
- GLDN (gliomedin)
- GNE (glucosamine (UDP-N-acetyl)-2-epimerase/N-acetylmannosamine kinase)
- GSK3B (glycogen synthase kinase 3 beta)
- GTF2IRD1 (GTF2I repeat domain containing 1)
- HGF (hepatocyte growth factor)
- HLA-DRB1 (major histocompatibility complex, class II, DR beta 1)
- HSD17B6 (hydroxysteroid 17-beta dehydrogenase 6)
- HSPB1 (heat shock protein family B (small) member 1)
- IGF1 (insulin like growth factor 1)
- IGFALS (insulin like growth factor binding protein acid labile subunit)
- IMMT (inner membrane mitochondrial protein)
- KIF1B (kinesin family member 1B)
- LMNA (lamin A/C)
- MATR3 (matrin 3)
- MET (MET proto-oncogene, receptor tyrosine kinase)
- MFN2 (mitofusin 2)
- MGAM (maltase-glucoamylase)
- MICE (MHC class I polypeptide-related sequence E (pseudogene))
- MIP (major intrinsic protein of lens fiber)
- MMD (monocyte to macrophage differentiation associated)
- MPZ (myelin protein zero)
- MT-ATP6 (mitochondrially encoded ATP synthase 6)
- MTM1 (myotubularin 1)
- MTMR14 (myotubularin related protein 14)
- MYH2 (myosin heavy chain 2)
- MYH3 (myosin heavy chain 3)
- MYH7 (myosin heavy chain 7)
- MYH8 (myosin heavy chain 8)
- MYOT (myotilin)
- NCAM1 (neural cell adhesion molecule 1)
- NDRG1 (N-myc downstream regulated 1)
- NEB (nebulin)
- NELFE (negative elongation factor complex member E)
- NPTX2 (neuronal pentraxin 2)
- NTF3 (neurotrophin 3)
- PABPN1 (poly(A) binding protein nuclear 1)
- PGD (phosphogluconate dehydrogenase)
- PIEZO2 (piezo type mechanosensitive ion channel component 2)
- PKM (pyruvate kinase M1/2)
- PLAT (plasminogen activator, tissue type)
- PLF (Pulmonary function)
- PMP22 (peripheral myelin protein 22)
- POLG (DNA polymerase gamma, catalytic subunit)
- PRPF6 (pre-mRNA processing factor 6)
- RBCK1 (RANBP2-type and C3HC4-type zinc finger containing 1)
- REN (renin)
- RIMS2 (regulating synaptic membrane exocytosis 2)
- RYR1 (ryanodine receptor 1)
- RYR2 (ryanodine receptor 2)
- SCN8A (sodium voltage-gated channel alpha subunit 8)
- SELENON (selenoprotein N)
- SGCA (sarcoglycan alpha)
- SHBG (sex hormone binding globulin)
- SI (sucrase-isomaltase)
- SLC25A4 (solute carrier family 25 member 4)
- SMN1 (survival of motor neuron 1, telomeric)
- SMN2 (survival of motor neuron 2, centromeric)
- SNRPN (small nuclear ribonucleoprotein polypeptide N)
- SNURF (SNRPN upstream open reading frame)
- SOD1 (superoxide dismutase 1)
- SPRR2A (small proline rich protein 2A)
- STIM1 (stromal interaction molecule 1)
- STMN1 (stathmin 1)
- SYNE1 (spectrin repeat containing nuclear envelope protein 1)
- TNPO3 (transportin 3)
- TNS3 (tensin 3)
- TPM1 (tropomyosin 1)
- TPM2 (tropomyosin 2)
- TPM3 (tropomyosin 3)
- TTR (transthyretin)
- TXNRD1 (thioredoxin reductase 1)
- UTRN (utrophin)
- VCP (valosin containing protein)
- ZC4H2 (zinc finger C4H2-type containing)
- ZMPSTE24 (zinc metallopeptidase STE24)

Gene list: Paresis
